Organism: Sus scrofa
Source: Gene Ontology annotations
Aspect: biological process
Evidence codes: IEA electronic annotation

Genes annotated directly: involved in, IEA (20):
ADRB2, AGER, APP, CACNA1A, CACNA2D1, EPHA4, FYN, GJA1, GRM5, ICAM1, NGFR, PRNP, PSEN1, SNX6, SYK, TLR4, TLR6, TREM2, TYROBP, VCAM1

GO term: cellular response to amyloid-beta
Any process that results in a change in state or activity of a cell (in terms of movement, secretion, enzyme production, gene expression, etc.) as a result of a amyloid-beta stimulus.
Identifier: GO:1904646
Synonyms: cellular response to beta-amyloid
Parent terms: is a cellular response to nitrogen compound; is a cellular response to oxygen-containing compound; is a response to amyloid-beta
